Organism: Homo sapiens
Source: Harmonizome dataset GO Biological Process Annotations 2015
Set type: biological process

Genes (30):
CADM1 CEBPG CLEC2A CRTAM CTSC CTSG CTSH ELANE EMP2 GZMB KIR3DL1 LYST MICA MICB NCF1 PRDX1 PTPN6 RAET1E RAET1G RAET1L RNF19B SLAMF7 STXBP2 TREM1 TUBB
TUBB4B TUSC2 ULBP1 ULBP2 ULBP3

Gene list: leukocyte mediated cytotoxicity
The directed killing of a target cell by a leukocyte. (Gene Ontology, GO_0001909)
Link: http://amigo.geneontology.org/amigo/term/GO:0001909
